microRNA set: NECAP1
Species: Homo sapiens
Database: miEAA, miRTarBase mature

microRNAs (18):
- hsa-miR-1207-5p
- hsa-miR-2054
- hsa-miR-27a-3p
- hsa-miR-27b-3p
- hsa-miR-32-5p
- hsa-miR-335-3p
- hsa-miR-423-5p
- hsa-miR-4310
- hsa-miR-4736
- hsa-miR-4763-3p
- hsa-miR-513a-5p
- hsa-miR-5197-5p
- hsa-miR-6132
- hsa-miR-6836-5p
- hsa-miR-7150
- hsa-miR-7157-5p
- hsa-miR-92a-3p
- hsa-miR-92b-3p
